HPO Gene-Disease Associations
Organism: Homo sapiens
Source: Harmonizome
Phenotype-causing gene mutations of human phenotypes from disease knowledgebases

DSP, PHF6 (widely spaced toes; An overall widening of the spaces between the digits. (Human Phenotype Ontology, HP_0008094))
NR0B1 (low gonadotropins (secondary hypogonadism))
ERCC4, MECP2, POLG, RRM2B, TYMP (cachexia; Severe weight loss, wasting of muscle, loss of appetite, and general debility related to a chronic disease. (Human Phenotype Ontology, HP_0004326))
ARG1, GALC, GJC2, HSPD1, MECP2, PLP1 (progressive spasticity; Spasticity that increases in degree with time. (Human Phenotype Ontology, HP_0002191))
POR (maternal virilization in pregnancy; Virilization (deepening of voice, facial hirsutism and scalp hair loss) with onset during pregnancy (usually towards the end of the first trimester) and regression several months post-partum. (Human Phenotype Ontology, HP_0008072))
ALG3, FLNA, KCNJ2, SALL1, XYLT1 (toe clinodactyly; Bending or curvature of a toe in the tibial direction (i.e., towards the big toe). (Human Phenotype Ontology, HP_0001863))
HOXD10 (equinus calcaneus; Abnormal plantar flexion of the calcaneus relative to the longitudinal axis of the tibia. This results in the angle between the long axis of the tibia and the long axis of the heel bone (calcaneus) being greater than 90 degrees. (Human Phenotype Ontology, HP_0008138))
TSC1, TSC2 (ungual fibroma; Flesh-colored papule in or around the nail bed. Ungual fibromas may be periungual (arising under the proximal nail fold ) or subungual (originating under the nail plate). (Human Phenotype Ontology, HP_0100804))
ATP7A, DYNC2H1, MATN3 (metaphyseal spurs; Bony outgrowths that extend laterally from the margin of the metaphysis. (Human Phenotype Ontology, HP_0005054))
CACNA1C (j wave; The J wave is a positive convex deflection that occurs at the junction of the QRS complex and ST segment, the J-point. (Human Phenotype Ontology, HP_0012272))
GALNS (chondroitin sulfate excretion in urine; An increased concentration of chondroitin sulfate (CHEBI:37397) in the urine. (Human Phenotype Ontology, HP_0012070))
DCAF17, EDAR, GRHL3, IFT122, NECTIN1 (anodontia)
SLITRK1 (phonic tics; Involuntary sounds produced by moving air through the nose, mouth, or throat. The vocal cords are not involved in all tics that produce sound. (Human Phenotype Ontology, HP_0100035))
B3GLCT, FAM20C, ROR2, WNT5A (exaggerated cupid's bow; More pronounced paramedian peaks and median notch of the Cupid's bow. (Human Phenotype Ontology, HP_0002263))
COL1A1, COL1A2 (severe osteoporosis; Severe degree of osteoporosis. (Human Phenotype Ontology, HP_0005897))
GLUD1 (asymptomatic hyperammonemia; An increased concentration of ammonia in the blood not associated with symptoms such as encephalopathy. (Human Phenotype Ontology, HP_0008162))
ERCC6, ERCC8, NALCN, RECQL4 (slender nose)
COG6, CPT2, EARS2, MPV17, TRMU (macrovesicular hepatic steatosis; A form of hepatic steatosis characterized by the presence of large, lipid-laden vesicles in the affected hepatocytes. (Human Phenotype Ontology, HP_0001403))
GJB2, MBTPS2, PLEC, SAT1 (scarring alopecia of scalp)
LMX1B (elongated radius; Increased length of the radius. (Human Phenotype Ontology, HP_0006424))
COL1A1, COL1A2, TRIP11 (beaded ribs; The presence of a row of beadlike prominences at the junction of a rib and its cartilage. (Human Phenotype Ontology, HP_0000923))
TSC1, TSC2 (chordoma; A notochordal cancer that derives_from cellular remnants of the notochord. (Human Disease Ontology, DOID_3302))
ANTXR1, LMNA, PPARG, PPP1R3A, PTDSS1 (prominent superficial veins; A condition in which superficial veins (i.e., veins just under the skin) are more conspicuous or noticable than normal. (Human Phenotype Ontology, HP_0001015))
ATP7A, CHST14, NIPBL, PORCN, SLC2A10, TNXB (hiatus hernia; OMIM mapping confirmed by DO. [SN]. (Human Disease Ontology, DOID_12642))
DHODH, GPC3, PAX3 (supernumerary vertebrae)
FOXC1 (ectopia pupillae; A malposition of the pupil owing to a developmental defect of the iris. (Human Phenotype Ontology, HP_0009918))
PCSK1 (reactive hypoglycemia; Hypoglycermia following a meal (or more generally, after intake of glucose). (Human Phenotype Ontology, HP_0012051))
CCBE1, FAT4 (intestinal lymphangiectasia; Angiectasia of lymph vessels (i.e., dilatation of lymphatic vessels) in the intestines. (Human Phenotype Ontology, HP_0002593))
VHL (hemangioblastoma)
F13B, GP1BA, P2RY12 (prolonged bleeding following procedure; Prolonged or protracted bleeding following an invasive procedure or intervention. (Human Phenotype Ontology, HP_0011890))
